Organism: Homo sapiens
Source: Harmonizome dataset GeneRIF Biological Term Annotations
Set type: biological term
Association: gene-biological term associations from literature-supported statements describing functions of genes
Measurement: association by literature curation

Genes (8):
- PROP1 (PROP paired-like homeobox 1)
- CYP19A1 (cytochrome P450 family 19 subfamily A member 1)
- AQP9 (aquaporin 9)
- GNRH1 (gonadotropin releasing hormone 1)
- AREG (amphiregulin)
- CGB3 (chorionic gonadotropin subunit beta 3)
- FSHR (follicle stimulating hormone receptor)
- SHBG (sex hormone binding globulin)

Gene list: gonadotrophin
